Organism: Saccharomyces cerevisiae S288C
Source: Gene Ontology annotations
Aspect: biological process
Evidence codes: IDA direct assay; IMP mutant phenotype

Genes annotated directly (3):
- GET1 (GET complex subunit GET1): involved in, IDA PMID:36640319
- GET2 (GET complex subunit GET2): involved in, IDA PMID:36640319
- CUE1 (Cue1p): involved in, IMP PMID:9388185

GO term: establishment of protein localization to endoplasmic reticulum membrane
The directed movement of a protein to a specific location in the endoplasmic reticulum membrane.
Identifier: GO:0097051
Synonyms: establishment of protein localisation in endoplasmic reticulum membrane; establishment of protein localization in endoplasmic reticulum membrane
Parent terms: is a establishment of protein localization to endoplasmic reticulum; is a establishment of protein localization to membrane
